# GO0048644 muscle organ morphogenesis

Organism: Mus musculus
Source: miEAA, miRWalk GO mature

microRNAs (2):
- mmu-miR-182-5p
- mmu-miR-30e-5p
